# myopathy with myalgia, increased serum creatine kinase, and with or without episodic rhabdomyolysis 1

Organism: Rattus norvegicus
Source: Rat Genome Database disease ontology annotations
Evidence codes: ISO sequence orthology

A muscular disease characterized by the onset of muscle cramping and stiffness on exertion in infancy or early childhood, although later (even adult) onset has also been reported that has material basis in homozygous or compound heterozygous mutation in the MLIP gene on chromosome 6p12.

Genes annotated directly (1):
- Mlip (muscular LMNA-interacting protein): ISO from OMIM; ISO from ClinVar PMID:25741868

Identifier: DOID:0061183
Synonyms: MMCKR1
Parent terms: is a autosomal recessive disease; is a Myopathy with myalgia, increased serum creatine kinase, and with or without episodic rhabdomyolysis
